Organism: Homo sapiens
Source: Harmonizome dataset JASPAR Predicted Human Transcription Factor Targets 2025
Set type: transcription factor
Association: target gene-transcription factor associations predicted using known transcription factor binding site motifs
Measurement: association by computational motif search

Genes (2395):
TCP10L, SYCE3, CSF2RA, SLC39A13-AS1, H4C15, CD300C, QTGAL, PEAK3, RUNDC3B, EPS8L2, GRK1, H3C7, CD300A, CYB5A, SASH3, TICAM1, PAX2, RBAK-RBAKDN, HOOK2, MOBP, ASMT, EPX, JPH2, TIRAP, H2BC4,
PLPPR2, PDE4C, PTTG1IP, PAPOLG, SOX13, VCX3B, VDAC2, IL36B, CHGA, SMOX, LYPLA2, GPRIN1, PTPRF, XAGE2, BEST2, METAP2, ZNF80, RASGRF2, OBSL1, C5AR1, PIGU, CPXM1, PAGE4, DAG1, ALG1L2,
SDSL, AKR1C1, TBC1D25, GZMM, MRPL35, OR7D4, GAGE12C, GAGE1, GAGE13, GAGE12H, GAGE12D, GAGE12E, GAGE12F, GAGE12G, GAGE2E, GAGE2A, ZP4, EPAS1, CYP4Z1, KLC3, IRAK3, PIKFYVE, PJA1, FOXD4L3, MOGAT2,
ATOH8, TRIM6-TRIM34, MEST, CUL9, SPDYE6, MYH16, SHMT2, CRELD2, AKAP14, ZCCHC7, CHST11, GRK2, PDE8B, OR2D2, DYRK2, RNF125, CHAMP1, XAGE5, FAM236A, SERPINF1, DNAH14, SLC6A4, PSG8, SOS1, CD27,
NCF1, TAF11L14, TCF7L1, OR2C3, ZNF467, SLN, ZNF574, COMMD3-BMI1, IL9R, RRAD, TBC1D26, CYP2C18, GAPDHS, ZNF701, PLS1, FMC1-LUC7L2, OR51V1, SLC38A1, TSHZ2, GNLY, ZNF236, KCNG2, CGREF1, DUSP28, IRF7,
TMEM80, LRIG1, OR10G3, MUCL3, TANK, SLC12A9, LACRT, TCEAL6, HMGCL, AGA-DT, FBF1, RNF223, KRTAP2-2, STING1, UBE2Z, GPR25, VCX, DCANP1, ACOD1, XAGE1A, TAF11L7, ECRG4, FCRL1, ASIC1, CCL19,
CCT2, PPT2, RGPD6, OR10H3, CD22, RTP5, HMGCS2, CEMP1, OR1N1, LNCOG, SPDYE14, IL22RA2, KRT7, MTMR1, NUDT19, OR52E2, PLPP6, MCEMP1, RPL3L, CLEC17A, BATF2, LBHD2, HPR, ZNF865, DCLRE1B,
GPR52, HOOK3, FA2H, PLEKHH2, PAM16, TSSK4, NDUFV1, NAA40, GIPR, CLTRN, CSNK2A2, EIF5AL1, RUNDC3A, MLANA, FLACC1, ABCG4, SPRR1A, EDN3, PRELP, CWF19L2, GPHA2, ARHGEF4, INSC, GALNT8, FOXD4L1,
EXO5, SOAT2, NOLC1, CHIT1, ZNF74, KLHL27, DRAM1, DRP2, OR12D3, MAGEC3, COX8A, LGALS9, CTU1, ATP5MF, ATP5MF-PTCD1, AGFG2, RNASE7, MOGAT3, LYZL2, NMRK2, FZR1, SYNGAP1, ACHE, IL6R, PRSS58,
GBP5, IKBKB, CA8, ZNF780A, SULT6B1, PCDH10, COL27A1, POLR1H, EIPR1, PARPBP, NUP37, BPI, SCP2D1, SLC25A15, OR1S2, SH3GL3, PTAFR, GAB4, SELPLG, RITA1, LEMD3, KRTAP21-1, ZNF276, SPINT4, YIPF6,
CIMIP2B, TIMM10B, ARFIP2, SH2D3C, KIR3DL3, NAPEPLD, FBXO6, GNAI1, DHRS7, AMMECR1L, ZEB1, ARL4A, NPIPA8, EVC, ISG20L2, FOXD4L4, OLFM4, CRIPTO3, CDH11, MRPL33, TTLL10, SLC6A20, GKN1, EPHA3, DLC1,
PRSS23, TMEM225B, KRTAP13-1, HSBP1, KRTAP10-2, F2RL2, VIT, PPM1E, VTA1, ATOH1, BICC1, KCTD11, ASB14, MYO1G, PFKFB2, CAND2, CUEDC2, MAPRE2, TMEM154, CALCRL, GNA12, METTL25B, CCM2, MLST8, MLLT3,
HAS3, NPS, NDUFB2, CDK10, TGFB1I1, CYB5B, VCL, ZG16, UGP2, RNF8, SEC14L5, MAP2K6, C1QTNF1, SLC1A6, TOR4A, BNIPL, SFXN3, PCDHGA7, ATP6AP2, G6PC3, USP30, PPP1R1C, TANGO6, CCDC74A, ZNF30,
ANKLE1, GOLGA7B, TOP1MT, WDR64, CBARP, UPF1, NUDCD1, ZNF169, CTPS1, TMEM191C, CTNS, SHPK, SIRPD, LRIF1, LIMK1, IL3RA, GAGE12J, HIF3A, CDHR2, HSBP1L1, ZNF282, DHDDS, TMED8, SAMD15, DNAJB8,
OR51L1, LAPTM4B, KCNV1, FARP1, SSB, RANGRF, SLC4A3, CSTB, PDE6B, IQUB, SRFBP1, MCM7, GLI3, TFR2, STYXL2, CLPP, OR52E5, PKHD1L1, VTCN1, ATCAY, BCL2L13, HELLS, MTPAP, CFAP97D2, CORO1A,
ZNF805, PRAMEF26, B4GALNT2, TMEM72, ZNF483, ZNF490, GABRP, KRTAP5-2, LNX2, KLHL6, ZNF730, GNAI2, SARNP, PRAMEF33, PRAMEF20, PCDHB10, HSPA4L, CEP295NL, SERPINB7, TAF11L6, TAF11L4, SULT1C4, ARPP21, DDX3Y, MGAM2,
NUCB1, MINDY1, PRUNE1, CCDC182, WNT8B, MGA, PAPSS2, RASSF3, TPSAB1, CRNN, TMED5, CCDC9, CTF1, RAD54L, SVOPL, BSND, GRIN3B, IL17B, MLIP, HCK, ASIC2, APOBEC3G, TEX51, KLF5, CLPSL1,
TNIP1, SPMIP9, DCTN6, PNKD, CERKL, NEUROD1, PCNX1, PSEN1, SIK2, OR2A7, GPHRA, ACOT2, CHRND, OR5P2, CLSTN1, NSUN3, RPL10A, ZNF501, NICOL1, ZNF660, NRBF2, PXYLP1, CD160, SPRYD7, ATP13A2,
DNPEP, CDCA3, MICB, JAGN1, POLD3, ROPN1, AMOTL2, SLC19A1, HNRNPH3, MAMSTR, LACTBL1, MZB1, SOAT1, TMPRSS7, CIB3, STARD6, FCSK, SCN7A, BECN2, DNAJC24, DCDC1, ANKRD37, NUDT10, DHTKD1, POLR1A,
WTAP, PKN1, MIA3, WDR43, RTN4R, EHD2, ALG12, CD163L1, FANCG, RBP7, KRTAP5-7, DEFB136, GABPA, EPHB1, TIPIN, PICK1, DNAH3, USP5, MED18, NPIPB15, BNIP3L, TESMIN, DPEP2, G3BP2, TRAPPC2L,
IL2RA, CFAP73, FAM180B, MAGEA1, NOMO3, NOMO1, SYMPK, LGALS13, ITM2C, OR2M7, GUCA2B, SCEL, ARK2C, CLDN6, GNPAT, FSAF1, SCN2A, LCT, XRCC1, STON1-GTF2A1L, SRRM3, CNKSR1, MRPL43, DDB2, KIF15,
HSPD1, KDELR3, CCDC61, RPA4, FOXA2, LSMEM2, DPEP2NB, NRDE2, KIAA1143, SLC5A11, VPS72, PAIP1, FUBP3, OXT, HSP90AB1, SERPINA9, PRCP, KRTAP10-1, CCDC66, FAM170A, SSR4, DDX59-AS1, TMEM128, SLC25A17, OR13C5,
MT1HL1, PPP2R2B, CTTNBP2, FAM240A, AAMP, FAM110A, CLEC4A, CNTLN, CLMP, UBL4B, SLAMF8, RPS3, CXXC4, PSG6, PSG4, OR1D2, SERPINA2, NEK6, GLYCTK, PTPRJ, CMC4, WFIKKN2, PLCB4, DNAJC15, PRMT9,
STK4, UNC13D, NFKBIB, PMF1-BGLAP, ARK2N, KRABD1, HOXD9, TBC1D19, HIGD2A, SOFU1, MORN3, AIFM3, RFX6, HSD11B2, BOLA2B, MKNK2, CYP24A1, DRC7, ZNF121, PITHD1, FRMD4A, NAPSA, MEF2D, LOC124905743, RHOBTB1,
IKBKE, PBX2, FECH, KRT39, DCAF7, SPNS2, DDX10, SLC37A3, APOC3, UBE2L5, AMT, ZNF212, SPACA5, UBE2D4, URGCP, CA6, EDRF1, RHBDD2, PSORS1C1, RAB15, RAB19, FAAP20, CENPS-CORT, GHSR, OR10R2,
ARHGAP15, SLC26A9, DBH, PADI4, APOBR, CCZ1B, DHX34, RFXAP, LGALS3, SEM1, REP15, CD200, EFNA3, ARGFX, AMPD3, ZC2HC1C, CHMP4B, SLC23A3, DENND3, MTMR9, STK17B, CDH24, CDC6, RIPK1, SMIM47,
APPBP2, CAPZA2, LYRM4, GNAI3, PTCD1, R3HCC1L, NR2E3, ZNF175, ANKRD2, PLCG2, OSGIN1, RASGEF1B, RBM3, NCAPG, MDM4, EPHX1, ZNF496, STPG3, MRPL19, TPGS1, TMEM31, EGFL6, TEKT2, IFT43, RNF141,
NRSN2, RNF185, TTBK1, SERPINB10, SMIM10L2B, SCYGR8, MUTYH, GET3, TRIB3, KLK10, OR1M1, AQP2, SMIM29, PHF1, DSG4, H2AC11, EPHX4, WDR47, OPRM1, LLPH, ZNF770, SYNC, EGFL8, PCDHB16, VANGL1,
NDUFAB1, MLLT6, SLC25A31, LRRC52, ZBTB48, MYOM2, NFIX, PSMC1, ADORA2B, FAT3, TENM1, OR5J2, MAP4K5, AQP3, KRTAP19-2, NR2F1, ADAD2, CGRRF1, EEF1AKMT4-ECE2, GAPVD1, XNDC1N, DYNAP, DQX1, KPLCE, ZNF844,
NKX2-6, IRGC, NTNG2, NDNF, HOPX, DNAH6, SLPI, DBF4B, PGAM4, DDX20, PTGES, ITCH, FNDC7, AKR1A1, MYL4, OR8K3, BBOX1, ZNF358, TRAF3IP3, OR2B8, NCEH1, ITGA6, GLI1, SELENOS, ZDHHC15,
NFS1, ROMO1, OR5M10, IGSF23, OR52E8, USP32, TEX35, FYCO1, ATP2B4, GSX2, FYB2, OR13H1, IL33R, IL18R1, TXNL1, TEKTIP1, SLC25A35, REC114, TUSC3, A2ML1, BPY2B, BPY2, PAGE2, OR52B6, RARB,
CUL4B, FAM186B, GHRHR, DDX19A, CALB1, MSH2, MIURF, NRP2, NMRAL1, TTC7A, ZNF232, NUPR1, BEX3, IRF5, NANP, DDB1, TLR3, RWDD2A, SLC7A6, ZNF155, TMEM35A, IL4, PLIN5, DHRS7B, KRABD5,
RIMBP2, GALNTL6, HINFP, LZTS1, ZNF488, MAT1A, IL17F, HTN3, CCDC136, CFAP119, GPR82, EZHIP, ITGA2, TNFRSF10C, ELFN2, LRRN4, DMBT1, KRTAP19-5, OR8D4, GPR162, KTN1, P4HA3, HNF1A, TMEM177, MYL3,
IL11RA, TVP23C-CDRT4, NCAN, ARRB1, DEFB1, PREX2, KDM2A, MIOX, CLCF1, H2AC4, EHBP1, PNPLA8, TRMU, GALNT1, SYTL5, OR10H5, MYCN, RNASE3, PPP2R3B, PIGL, SELENOP, LINC02762, HINT3, ZBED8L, A1BG,
MPHOSPH8, GEMIN4, SYNGR2, RDH13, SLC61A1, REST, HTR3A, CCL4L2, KRTAP2-3, NSD2, ERICH1, CTRL, SMPD1, GBP6, NPNT, KCNH8, FGFRL1, ZFHX2, GUCA1ANB-GUCA1A, PLA2G4B, MEA1, MEX3C, TMEM213, C5AR2, SERPINF2,
APOC1, PORCN, EIF3B, TRIM48, FCGRT, MFAP5, XKR8, ATP10D, VNN1, TRPV2, PTPRE, GPR148, MAP3K3, FGD2, PDCD6, PTPN1, DDX27, OPTN, ADGRE5, PNLDC1, CCDC160, HVCN1, FFAR2, BANF2, IFITM3,
ZNF202, NFKB1, LYPD2, RNF138, CD300LB, RCC1, MS4A2, ITPRIPL1, DGKQ, ZNF714, MYLK3, RNF151, SPATS2L, ENTPD3, UNC93A, RAD51D, CLSTN3, ZDHHC5, ENTHD1, PKN2, APBA2, ANLN, AQP8, KRTAP10-11, PAFAH2,
DRD3, SNX9, GOLGA4, GCNT3, RPS3A, KDM4C, PLA2G4F, CLDN4, TSPAN4, ITIH2, OR10H4, RGS8, SLC25A33, TPRX2, ATP10A, HSPB8, SLC44A5, OR2T8, SCPPPQ1, CELF5, MTMR14, FCRL3, ZNF273, GNB5, TACC2,
OR14A16, ADAM32, BFSP2, SRRT, ZSWIM1, ACOT11, TUBA8, NPPA, TLCD4-RWDD3, CYFIP2, EEF1A2, APOC4, LARP1, FERMT3, MAPK15, PRSS51, CNPY3, SNRNP70, HPSE, KLK8, S1PR1, TMEM270, FUT2, TMEM236, PNPLA2,
PILRB, SLC25A45, GPRC5A, KCNMB3, ST3GAL5, OTOG, LARP4, CXXC5, ESR1, OR1J1, SLC29A3, MAGEC1, WFDC2, ARID3A, P2RY13, KRTAP5-1, NME1-NME2, ZBTB46, BRSK1, SYNE2, OR5I1, DNHD1, TNRC6A, TLCD1, ODF4,
MASP2, SERPINB1, RGS14, SEMA4A, SFXN5, EBLN2, DNAJB12, HNRNPM, FRMD8, GJA1, MYO15B, TRIM72, ATP6V0B, GML, UCP3, OR52B2, RARRES1, SACK1H, FBXL2, NELFCD, FBXL15, DBNL, MAGEA2B, TERF2, LDHD,
BDH1, ZBP1, CRK, TMEM144, XKR9, PNPLA6, RFPL1, CADPS, RAET1L, STEAP3, CD19, SRP19, GP6, OR6C65, DEPDC7, TPRA1, ZBED2, GRIK4, SLC27A4, DAGLB, GAB2, KDELR2, SLC22A24, ZNF776, GINS4,
TRAPPC9, TBX10, CD300LD, FAIM, OR51G1, PRSS8, HOMER2, PLA2G1B, SMIM35, FCN2, TSPAN15, ZNF853, SELENOW, ATP6AP1, ACTN2, IQCN, AP1M2, SPATA17, CLEC18C, EIF3C, BBLN, PTBP1, FAM237A, CABP5, NUDT5,
SERPINA7, CCR7, GGT6, APOL1, GAD1, WIPI2, SLC9A8, ZSWIM9, TOR1B, QTRT1, CCDC117, ADH1C, CLDN8, TEX13D, LRR1, WDR53, ALKBH5, DPPA4, TRNP1, DDA1, HM13, UBR7, COX4I2, GPR32, GON7,
THEMIS2, CREM, GFRA1, DDX60L, CUL2, FAM234A, ACSM5, ANKRD12, ELK4, ESPL1, PPIL2, ENO2, ATP6V0C, ITPA, MT1B, SUSD3, MCUB, OR8U3, POPDC3, EPHB4, FBXO43, DNAJC5B, MRPS27, ADGRA2, RRP1B,
B3GALT5, TATDN2, TRIM28, CRB3, ACP5, FBXL6, CIMIP2A, SCN4A, GNG14, SLC2A7, CTAG1A, CAPN1, TEX13A, DDX43, RCSD1, ACYP2, RHOC, E2F4, CCSER2, USP37, RPS4Y2, UPK3B, ARL6IP4, NUDT1, MRM2,
GPAT3, ETFBKMT, MRPL16, CPLANE1, MIGA2, IGLL5, PPM1M, HNRNPCL4, KRT86, LRBA, DCK, KIAA0040, TAF11L3, DBX2, TMEM89, GPR142, IL17C, H2BW2, EXOSC4, SYP, MRGPRE, KRTAP13-3, PCOLCE, FDPS, EXD2,
PRAMEF15, SPSB4, GPR18, SCN10A, GFI1B, HS6ST3, HRH2, ZNF446, TMED3, TTR, TEKTL1, AFM, TTC5, RFC2, SFTPB, IL1B, GCGR, PFDN4, OR10P1, PATJ, SNRPD3, GUCD1, AOX1, COL14A1, OR2A42,
CCL22, TNN, DNAJB13, ACR, METTL13, TINAG, TMPRSS6, ANKRD13A, TXNDC9, ZNF708, MRPS10, ZFP1, CDH15, HBS1L, CRPPA, DEFB135, LYZ, SLC22A9, NIP7, SCRG1, LMNTD1, OR13C2, CMBL, GPBP1, COX20,
PGM5, MRFAP1L2, PCARE, KCNA6, ZNF827, ZNF763, ZNF439, MLH3, ZNF23, OTUD3, GABRG2, ZSCAN30, CLIP1, SH3D19, REL, POLR2J3, OR51B2, IGFN1, TTC12, RUNX1, ERGIC3, ADCY2, OR5AU1, ALCAM, GMDS,
NPRL3, SCYGR2, EML4, PAQR8, STAM, LOXL1, CLDN22, CAVIN2, ATP6V1E1, HS3ST2, ZCCHC12, EXOSC8, SLITRK4, ABRA, COL4A2, CFAP92, FBXL7, ZNHIT3, KLKB1, PRB2, PCK1, CDX1, ATP6V0E2, DDX39B, ZNF572,
TRIM39, CAB39, MROH8, SPTSSB, ALPP, PWP1, SLC25A32, COL13A1, GAGE10, GJD2, UGT1A6, ANO1, MYLK2, TAC3, TAAR5, PCDHB9, DHFR2, DGAT2L6, ZACN, ZNF646, ZNF668, OR5B21, OR1D5, CD40, FIZ1,
AADACL3, PPARGC1A, ICAM4, PALS2, YTHDF2, CALCOCO1, EXOC3L1, USP4, ZNF48, DOC2A, ALPK3, COPG1, PTCH2, TOX4, UGT2A1, CLPS, B3GNT5, CCNY, OR6C2, CNTD1, COA3, STMN4, SPDYE13, SLC37A2, FLII,
TMEM91, PIDD1, CIMIP7, SMPDL3B, NXPE2, REXO2, ABHD4, RGPD4, DNAJC6, SMAGP, CIC, CES2, CIAO2B, SH2D2A, NCR1, HEATR6, NUP133, CBFA2T2, MSI2, NAPG, CABYR, TIMP4, FAM32A, MFSD1, ELF5,
AK4, PRR19, TMPRSS4, DLGAP4, TNNI2, MAGEA12, CSAG1, HACD4, FCGR1A, GIPC1, RAB6C, OR2AE1, PYY, PWP2, FLOT2, GNGT1, NINJ2, ZNF33A, VSIG2, NIPAL1, KCNE1, XDH, ARID5A, MUSK, STAP1,
OR3A3, TCIRG1, CD320, CLDN12, KIN, CECR2, PRX, OR14L1, PODN, FHAD1, PKN3, RRM2, ATF5, ICAM2, PAQR5, KIF4A, MXI1, SNX20, SAMD11, DDTL, SIGLEC16, PGPEP1L, PROCR, TAC1, SEL1L,
ACBD4, ATP5PF, ATP5MGL, AIMP1, CCL17, MARCHF5, MAP2K1, DEFB4A, OR10S1, SLC29A2, KRT6A, ETV3L, SPACDR, SLC39A13, MAL2, TTYH1, TMIE, CNTNAP1, ACTR6, MTG2, SMTN, POLR2D, PPIL3, NR1H4, KCNJ18,
CLPTM1L, COX6A2, LCE6A, RPS6KA2, PROC, TMEM150B, CYSRT1, NPIPB13, APOE, PLGRKT, SERPINI1, PDCD10, SLC4A1, MCM10, MTFP1, IL1R2, COASY, IFNAR2, UGT1A5, ASAH2B, CER1, DNAJC10, OVGP1, STUM, CCDC83,
SYNGR3, FCRL4, RPS27A, C4B, C4A, SGPL1, SLC9C2, DSPP, GP1BA, SENP2, DAND5, VAC14, UQCRHL, PTCH1, KCNN4, COX4I1, SULT1B1, ATXN2L, PATE1, PRIMPOL, CA4, NUP93, WAC, IQANK1, WFDC3,
DNTTIP1, IL18, MED6, MAPRE1, TGDS, NPIPA2, ZNF491, TM9SF2, FSCN1, COX7B, KANSL3, FER1L5, SYSRN, DPP9, OR5K1, FOXK2, LTBP4, TREML2, C1QTNF4, SPEM1, CTR9, SMARCA4, TMEM268, PAQR6, SGK3,
SLC71A2, WNT5B, CMTM2, FAM90A1, YWHAZ, SQOR, AMMECR1, GNG5B, ARHGEF18, GRAMD1A, WDTC1, LYRM1, LRRC47, PLAAT3, TMEM233, NOSIP, CDT1, PLCE1, KRT82, SHLD2, CNTF, FES, SIGLEC7, FAM181A, CFB,
TRIM49D2, CXCR5, MAGEA8, SSBP1, SEL1L2, LITAF, ITGA4, NSUN4, ZNF346, UIMC1, ABCB8, HES3, CASP6, SSR1, PRSS41, MACROD2, FXYD1, KLHL1, IL22RA1, RAB3IL1, IL27, SPANXA2, NEK11, SPATA46, STRIT1,
SWAP70, LRRC34, PPARD, MESP2, RECQL5, SLC1A3, CLEC4C, CDC42BPG, STT3A, OR2V2, FAM167B, EFCAB6, WDR97, ASB17, PAEP, VSTM1, GGNBP2, MPV17, OSBPL6, ST20-MTHFS, MGMT, DRD2, TECPR1, MRAP, RPS26,
ZNF165, FMO3, OR6J1, ENPEP, ITLN1, RRM1, THRSP, ZNF267, NPBWR2, SCYGR1, G2E3, CP, ZNF37A, CPSF2, RBM5, PIP5K1A, ATP6V0D2, TRIM26, PWWP3A, CCNE1, TUBGCP4, CHEK2, OR10AC1, NDUFB1, USP43,
TCF7L2, MOG, JAM3, ITPR1, TMEM52, ETFRF1, TXNL4B, NRSN1, WLS, TAF11L2, SV2A, CEACAM16, ARMH2, JARID2, CNMD, CLHC1, CXCL13, TAF11L13, SPEM3, CFAP53, OR9G9, SLFN12L, HCCS, GP2, ROPN1L,
MAN2C1, WDR73, MAP3K7CL, MFSD8, SLC38A3, ZBTB44, TPRN, ZNF587B, NOL6, OR10V1, ARF3, TFAP2C, ANO9, PILRA, XYLB, GREM2, DMAC2, MS4A4A, LEKR1, TP53INP2, HPDL, THAP3, CIMIP2C, KRTAP11-1, GALM,
HIF1AN, KANK2, SHBG, FAM47E-STBD1, LSM5, AVL9, MARVELD2, KPNA6, MED11, ZNF626, SOX10, CCKAR, APOF, GOLGA6L6, GOLGA6L1, GOLGA6L24, GOLGA6L26, FOLR3, SOX6, GSDMD, ABCG5, ZNF831, SPINK14, VWF, MANBAL,
MYO5C, CDH23, NOL12, STX3, RGPD1, TEX36, OVCH1, DNAAF3, SNX10, SCYGR3, ZNF233, TNFRSF13B, TMEM139, LAIR2, FOXR1, ECM2, PM20D1, FCRLB, IZUMO2, PDE8A, ZNF761, RPL19, OR52A5, PLAUR, TMEM169,
VPS16, CD44, AP1M1, GZMA, ARID1B, USP36, KLF7, LRP10, HOXA3, CALCB, EPN3, CCDC47, DGAT2, CCDC63, FAM131A, S100G, CH25H, SLC9A4, VIRMA, RBMS3, ARHGAP42, KIR3DL2, OR4C3, GPR174, TMEM88,
FRMPD4, SEC22A, ZSWIM3, RNFT1, FSCB, FKBP1A, OR2G2, SSPN, KIR2DL3, STS, GUCY2C, PARD3B, NGFR, RGPD8, OR5F1, ABTB3, SLFN13, DCUN1D4, SLC25A27, CYP39A1, OR2D3, GPIHBP1, LMAN2, SDE2, MLPH,
SEH1L, STX1A, KLHL13, SOX30, IKZF3, PPP3CA, RBMS2, PER2, ELMO2, PHKG2, AGPAT5, NPAS1, RNF220, KRTAP20-1, TMEM9, QTRT2, FUT5, TM4SF19, FGA, CMTM3, CFAP97D1, SACS, FZD4, SLC16A3, ERGIC1,
ST8SIA1, RIOK1, CCDC22, ARHGAP31, FAM170B, VCY1B, HTR3C, RNF148, LSMEM1, DIO2, TRIM41, IVNS1ABP, VWA5B1, CLEC1B, CCDC62, SEC61G, TIGAR, LCE1A, OR6K2, TRAPPC1, CNTROB, TENM3, PGLYRP3, SCGB2B2, FNDC8,
ROM1, CLTCL1, TMCO5A, LCLAT1, LRRN3, GTF2H2C, OR4C46, ZBTB33, TCF7, SPACA3, IFNA13, FBXL19, ZNF613, SMR3B, UBE2E1, OR51F1, MVP, PCDHA6, RPL35A, PCGF5, WNK2, MCU, PABIR3, COX7A2, ZNF552,
PRPF38B, PCDHAC1, OR4M2B, NANOS3, BDNF, XCR1, ZDHHC7, ITIH5, WDR45, FCGR3B, PLCH2, AMY1A, EDEM3, CD1E, RUFY1, LRRTM4, GCNT1, OR5B17, HIP1R, RHCE, ABCC1, EXOC3L4, MYO3B, GPT2, ZPLD1,
MMP3, LRRC31, MIS18A, HLA-DQB2, MOGAT1, MED27, ABRACL, SNX3, MAPT, KLB, TBX19, BCO2, PKD2L2, PLA2G4E, RALGDS, LYAR, ZBTB49, BCL2L2, CCDC86, TPRX1, POGLUT3, SSBP4, ATF6B, MTX2, ZNF461,
CDK12, KLHL4, OCRL, MS4A3, CTNNA2, TFAP2A, SIGLEC15, CSRP1, VSIG1, EPC2, MRTFB, DKK2, SLC16A12, DDHD2, ITM2B, TNF, TRHR, CCR3, EGF, RHOG, SLC35F3, PSME1, TP53AIP1, HS3ST5, PCCA,
CNTNAP2, MKRN2, GSTT2, SLC39A1, ITIH4, HADHA, ZKSCAN2, SEPSECS, PFDN5, EIF3I, ZNFX1, VPS45, TMEM74B, ARL14, SMG7, OR2M2, SPATC1, CWF19L1, GABRD, ARMS2, SERPINB13, ZNF391, KIFC1, CDK20, PRDM8,
GCLC, CCT8, TRIAP1, ERBB4, TMEM181, CHD9, AMY1C, SND1, LIN9, CNTNAP4, CCN5, TRIM51, RAP2C, EMP2, URI1, TSPO2, DHCR7, RNF222, CD300LG, GTF2H2, MLXIPL, SOCS5, EIF2B2, EPHA1, ZNF234,
ADIG, MRLN, CIROZ, ARL14EPL, NSMCE4A, ADPRHL1, TMEM178A, CDH22, BCDIN3D, DPP7, TENT4B, SPATA31A1, ZSCAN25, SPATA31A7, SPATA31A5, SPATA31A6, ZDHHC13, HMGCS1, PFN2, ZSCAN10, SYCP2L, ADGRF5, CENPW, CUZD1, FDX2,
OR8B4, VAPA, B3GNT6, VPS13B, SUSD1, OR5D3, STK36, MRPL24, RNF25, ZNF181, GNB3, RECK, PCDHGC4, TMEM65, MKS1, EPDR1, CHRNA6, RRP7A, CXCL17, FXYD6-FXYD2, MINAR2, MBNL1, DMBX1, KIF24, NUDT2,
OR4K3, KRTAP10-4, ATP13A5, TMOD4, PIK3CG, PCDHA10, NUDT7, PSG9, PSG7, PSG5, PSG3, MS4A7, MS4A14, OR6C70, DCAF4L1, ZDHHC12, TIMM23B, ZNF577, BTG2, ZNF268, BCL7B, PRICKLE1, PYGO1, EFHD2, TSR2,
GOT2, NUP188, KIAA1586, DOLK, THOC2, OR9Q2, OR10X1, AKNA, USP28, GLP1R, CACNA2D4, AGTRAP, PCDHGA1, KLF10, TSPAN19, LRRIQ1, PCMTD2, FRG2C, NTMT2, PARVA, NCR3, KRTAP19-8, JADE1, PGRMC2, PNLIPRP1,
NPIPB6, CMTM1, KRTAP1-4, WDR86, OSGEPL1, GLMN, FAM199X, PPID, GDPD3, TMEM54, RNF133, MYO1B, KIAA0586, TSPAN17, NCOA3, MYRFL, RNF128, PIRT, SPATA12, IQCF3, DRG2, RPP30, TIMM9, FITM1, DCN,
DCAF17, LCE1B, CHRNB3, GPD2, CRB1, ELP3, H2AC12, LCE2C, SLURP2, ITGA11, ZC3H4, FAM236C, TPD52L2, DCD, OR10T2, HAUS8, CKS1B, SHC1, NFILZ, SYNM, ICE1, BMP2K, CGNL1, PTER, OAS1,
AQP11, WFDC12, ZNF324B, TIMM44, EXO1, FGFR4, HLX, POFUT3, OR10A4, POU5F1, NLRP3, SLC7A8, NBPF11, ARHGAP8, RETN, SMN2, SMN1, ANKRD22, OPA3, TGFBR3L, GPLD1, TPCN1, DRC10, NHLRC1, SPHK2,
RPL18, BMP8A, ALDH4A1, RNF14, PRAMEF9, KRTAP20-4, BLVRA, PPP2R5A, CEP135, ADGRG5, ADPRM, GLI2, CSAG2, KANK3, NIT2, HECA, CPSF6, PERM1, SLCO1B1, RBCK1, RETREG2, FOXO4, ZNF100, FAM186A, METTL14,
ATF3, PRR35, PLET1, SYNE3, UBIAD1, ERCC4, RNF41, TRIM69, LAIR1, EXOSC2, UFSP2, CFAP96, ASB5, ENTPD7, AKAP5, PMS1, ABCC10, PEBP4, CADM4, SCYGR6, NIBAN3, CDK15, ZMYM6, MTRF1L, ARL9,
MRPL10, ATP1A3, PUM3, LPIN1, ZNF184, IGF2BP1, TOM1L1, OR10G8, ALKBH7, KRTAP4-1, CCNQ, COL20A1, PLA2G7, DNMT3L, OR2T34, RAD18, DAZAP2, RPL15, ALKBH3, RHOXF1, ACOT13, TDP2, OR5H14, ZNF559, ZNF559-ZNF177,
DMTF1, ASXL3, FAXDC2, PRPF39, OTOP2, USH1G, FCHSD2, PRR23D2, AMZ1, NTRK2, P2RY6, TRAK2, E2F5, MS4A6E, BSN, PDHA2, THAP10, IL21R, SPINK13, TSKU, RABGGTA, FMNL2, MOB2, PSKH2, SPTBN4,
AEN, P2RY10, SRSF8, PPP4C, OR2B6, AZIN2, EFCAB12, TASOR2, DLX4, S100PBP, ACACA, TADA2A, OR2T6, ANP32D, OR13C3, ABCD4, MAP3K8, FANCL, FAM20B, ASIC3, PDK3, TRPC5, RTL4, BUB1B-PAK6, SPAG16,
ATP7B, ALG11, STARD3NL, MACO1, WDR7, NRL, PLAAT4, STAT6, PLEKHM3, RXRA, GLYATL1B, CXCR2, MLF1, NNT, MRGPRF, TNPO2, SHFL, PLGLB1, DUT, MICAL2, PRKG1, TENT5D, PAIP2, RAC2, ALG10B,
CCDC197, NAGK, LRRN4CL, RTL3, KCNT1, NXF3, CMKLR1, ZNF440, UNC13C, OR5B2, ASDURF, DUSP18, ZNF589, OR2T33, ZNF662, IFT122, CASQ2, CCT6A, PSPH, TNFRSF18, PCSK5, RAB30, CFAP44, NRAS, CASP8,
ERLN, TTLL3, EEF1A1, P2RY2, ECHDC1, HELT, BPIFB2, OR5W2, HLA-B, STAT4, OR1L8, LRRC28, MMP12, ARTN, GAPT, TFAP2B, LCE1D, PCDHA12, PAXIP1, MCMDC2, IDH3G, PABPC1L, INPP5D, FAM209A, VHL,
OPN1MW3, ALS2, MEF2B, BORCS8-MEF2B, GRB7, PRDM16, PDE1C, EVPLL, KRTAP22-2, SCGB3A2, CDK16, KCNJ10, PRORP, MKRN3, PCDH1, GNG8, INTS15, AQP9, SIGLEC1, RPS6KC1, TSBP1, THY1, PPFIA4, LRPPRC, VENTX,
ZDHHC19, ZBTB21, CTSC, VEGFC, TLR2, PRKAG3, ACAD10, C6orf89, CKMT2, MAP7D2, PIK3AP1, PLTP, ZNG1C, EFHC1, MPDU1, OSCP1, P2RX1, TTLL7, SPDL1, DUT-AS1, GTF2IRD2B, AHSG, SNCG, STEAP1B, MTUS1,
CD180, SPAM1, PPP1R2C, FEM1C, CAPNS2, RASL10B, AGK, FCGBP, SLCO1B3, FMO1, TBC1D8B, MRPL18, S100A6, RANBP1, ZNF705A, TCEAL8, AKR1C2, ZNF157, NCSTN, COPA

Gene list: TBX1
T-box 1. This gene is a member of a phylogenetically conserved family of genes that share a common DNA-binding domain, the T-box. T-box genes encode transcription factors involved in the regulation of developmental processes. This gene product shares 98% amino acid sequence identity with the mouse ortholog. DiGeorge syndrome (DGS)/velocardiofacial syndrome (VCFS), a common congenital disorder characterized by neural-crest-related developmental defects, has been associated with deletions of chromosome 22q11.2, where this gene has been mapped. Studies using mouse models of DiGeorge syndrome suggest a major role for this gene in the molecular etiology of DGS/VCFS. Several alternatively spliced transcript variants encoding different isoforms have been described for this gene. [provided by RefSeq, Jul 2008] (NCBI Entrez Gene Database, 6899)
Link: https://ncbi.nlm.nih.gov/gene/6899
